DG(20:4n6/0:0/20:5n3)
Homo sapiens, Harmonizome dataset HMDB Metabolites of Enzymes

Link: http://www.hmdb.ca/metabolites/HMDB56339
Set type: metabolite
Association: protein-metabolite associations by manual literature curation
Measurement: association by literature curation

Genes (108):
- TRPC6 (transient receptor potential cation channel subfamily C member 6)
- PRKCA (protein kinase C alpha)
- CDS2 (CDP-diacylglycerol synthase 2)
- LIPE (lipase E, hormone sensitive type)
- PLCB1 (phospholipase C beta 1)
- CHPT1 (choline phosphotransferase 1)
- TRPC3 (transient receptor potential cation channel subfamily C member 3)
- PLCG1 (phospholipase C gamma 1)
- PRKD3 (protein kinase D3)
- PLCH2 (phospholipase C eta 2)
- AKAP13 (A-kinase anchoring protein 13)
- PRKCD (protein kinase C delta)
- GAL3ST1 (galactose-3-O-sulfotransferase 1)
- PLPP1 (phospholipid phosphatase 1)
- DGKA (diacylglycerol kinase alpha)
- PRKCZ (protein kinase C zeta)
- CDC42BPG (CDC42 binding protein kinase gamma)
- LIPG (lipase G, endothelial type)
- PITPNM1 (phosphatidylinositol transfer protein membrane associated 1)
- DGKD (diacylglycerol kinase delta)
- DGKE (diacylglycerol kinase epsilon)
- PLCG2 (phospholipase C gamma 2)
- DAGLB (diacylglycerol lipase beta)
- SGMS2 (sphingomyelin synthase 2)
- CDC42BPB (CDC42 binding protein kinase beta)
- PRKD2 (protein kinase D2)
- DAGLA (diacylglycerol lipase alpha)
- CIT (citron rho-interacting serine/threonine kinase)
- PNPLA2 (patatin like domain 2, triacylglycerol lipase)
- CDS1 (CDP-diacylglycerol synthase 1)
- CDIPT (CDP-diacylglycerol--inositol 3-phosphatidyltransferase)
- PLCD1 (phospholipase C delta 1)
- AGK (acylglycerol kinase)
- STAC3 (SH3 and cysteine rich domain 3)
- KSR1 (kinase suppressor of ras 1)
- ARHGAP45 (Rho GTPase activating protein 45)
- PNLIPRP1 (pancreatic lipase related protein 1)
- DEF8 (differentially expressed in FDCP 8 homolog)
- KSR2 (kinase suppressor of ras 2)
- DGKG (diacylglycerol kinase gamma)
- PLEKHM1 (pleckstrin homology and RUN domain containing M1)
- DGKB (diacylglycerol kinase beta)
- PLCB2 (phospholipase C beta 2)
- DGKI (diacylglycerol kinase iota)
- RASGRP2 (RAS guanyl releasing protein 2)
- UNC13A (unc-13 homolog A)
- UNC13C (unc-13 homolog C)
- AWAT2 (acyl-CoA wax alcohol acyltransferase 2)
- DGAT1 (diacylglycerol O-acyltransferase 1)
- VAV3 (vav guanine nucleotide exchange factor 3)
- PNPLA3 (patatin like domain 3, 1-acylglycerol-3-phosphate O-acyltransferase)
- UNC13B (unc-13 homolog B)
- PRKCQ (protein kinase C theta)
- ROCK2 (Rho associated coiled-coil containing protein kinase 2)
- PRKCB (protein kinase C beta)
- PCYT1A (phosphate cytidylyltransferase 1A, choline)
- RASSF1 (Ras association domain family member 1)
- ARHGAP29 (Rho GTPase activating protein 29)
- DGKQ (diacylglycerol kinase theta)
- PLCB4 (phospholipase C beta 4)
- TRPC7 (transient receptor potential cation channel subfamily C member 7)
- MOGAT2 (monoacylglycerol O-acyltransferase 2)
- ROCK1 (Rho associated coiled-coil containing protein kinase 1)
- SGMS1 (sphingomyelin synthase 1)
- PNPLA4 (patatin like domain 4, phospholipase and triacylglycerol lipase)
- PNLIPRP2 (pancreatic lipase related protein 2 (gene/pseudogene))
- PRKCG (protein kinase C gamma)
- GMIP (GEM interacting protein)
- PLPP3 (phospholipid phosphatase 3)
- AWAT1 (acyl-CoA wax alcohol acyltransferase 1)
- PLPP2 (phospholipid phosphatase 2)
- LIPC (lipase C, hepatic type)
- PGS1 (phosphatidylglycerophosphate synthase 1)
- LPL (lipoprotein lipase)
- PNLIPRP3 (pancreatic lipase related protein 3)
- DGAT2 (diacylglycerol O-acyltransferase 2)
- PRKD1 (protein kinase D1)
- VAV2 (vav guanine nucleotide exchange factor 2)
- MOGAT3 (monoacylglycerol O-acyltransferase 3)
- DGAT2L6 (diacylglycerol O-acyltransferase 2 like 6)
- PRKCE (protein kinase C epsilon)
- PLEKHM3 (pleckstrin homology domain containing M3)
- PLCB3 (phospholipase C beta 3)
- RAF1 (Raf-1 proto-oncogene, serine/threonine kinase)
- CEL (carboxyl ester lipase)
- BRAF (B-Raf proto-oncogene, serine/threonine kinase)
- MYO9B (myosin IXB)
- DGKH (diacylglycerol kinase eta)
- ARAF (A-Raf proto-oncogene, serine/threonine kinase)
- PLCD3 (phospholipase C delta 3)
- CDC42BPA (CDC42 binding protein kinase alpha)
- ARHGEF28 (Rho guanine nucleotide exchange factor 28)
- RASGRP1 (RAS guanyl releasing protein 1)
- RAPGEF2 (Rap guanine nucleotide exchange factor 2)
- PRKCH (protein kinase C eta)
- PLCE1 (phospholipase C epsilon 1)
- SLC27A1 (solute carrier family 27 member 1)
- PLCD4 (phospholipase C delta 4)
- PLCZ1 (phospholipase C zeta 1)
- LIPF (lipase F, gastric type)
- TNS2 (tensin 2)
- DGKK (diacylglycerol kinase kappa)
- RASGRP4 (RAS guanyl releasing protein 4)
- PLCH1 (phospholipase C eta 1)
- ARHGEF2 (Rho/Rac guanine nucleotide exchange factor 2)
- MOGAT1 (monoacylglycerol O-acyltransferase 1)
- PRKCI (protein kinase C iota)
- PNLIP (pancreatic lipase)
